# hsa05130 Pathogenic Escherichia coli infection

Organism: Homo sapiens
Source: miEAA, miRWalk Pathways mature

microRNAs (132):
hsa-let-7a-5p, hsa-let-7b-5p, hsa-let-7c-5p, hsa-let-7e-5p, hsa-let-7f-5p, hsa-let-7i, hsa-let-7i-5p, hsa-miR-1-3p, hsa-miR-100-5p, hsa-miR-106b-5p, hsa-miR-107, hsa-miR-10a-5p, hsa-miR-10b-5p, hsa-miR-1180-3p, hsa-miR-122-5p, hsa-miR-1226-3p, hsa-miR-1227-3p, hsa-miR-1229-3p, hsa-miR-124-3p, hsa-miR-125a-5p, hsa-miR-125b-5p, hsa-miR-128-3p, hsa-miR-1295a, hsa-miR-1303, hsa-miR-1307-3p,
hsa-miR-133a-3p, hsa-miR-137-3p, hsa-miR-138-5p, hsa-miR-140-3p, hsa-miR-142-3p, hsa-miR-146a-5p, hsa-miR-146b-5p, hsa-miR-148b-3p, hsa-miR-149-5p, hsa-miR-155-5p, hsa-miR-16-5p, hsa-miR-17-3p, hsa-miR-17-5p, hsa-miR-182-5p, hsa-miR-183-5p, hsa-miR-185-5p, hsa-miR-186-5p, hsa-miR-18a-3p, hsa-miR-18a-5p, hsa-miR-1910-5p, hsa-miR-192-5p, hsa-miR-193b-3p, hsa-miR-195-5p, hsa-miR-196a-5p, hsa-miR-196b-5p,
hsa-miR-197-3p, hsa-miR-200a-3p, hsa-miR-200c-3p, hsa-miR-203a-3p, hsa-miR-204-5p, hsa-miR-20a-5p, hsa-miR-21-5p, hsa-miR-214-3p, hsa-miR-215-5p, hsa-miR-216a-5p, hsa-miR-22-3p, hsa-miR-221-3p, hsa-miR-222-3p, hsa-miR-224-5p, hsa-miR-24-2-5p, hsa-miR-25-3p, hsa-miR-26b-5p, hsa-miR-296-3p, hsa-miR-29a-3p, hsa-miR-29b-3p, hsa-miR-29c-3p, hsa-miR-301a-3p, hsa-miR-30a-3p, hsa-miR-30a-5p, hsa-miR-30c-5p,
hsa-mir-31, hsa-miR-31-3p, hsa-miR-31-5p, hsa-miR-3176, hsa-miR-320a-3p, hsa-miR-320b, hsa-miR-320c, hsa-miR-324-3p, hsa-miR-324-5p, hsa-miR-326, hsa-miR-328-3p, hsa-miR-330-3p, hsa-miR-331-3p, hsa-miR-335-5p, hsa-miR-340-3p, hsa-miR-340-5p, hsa-miR-342-3p, hsa-miR-34a-5p, hsa-miR-361-5p, hsa-miR-365a-3p, hsa-miR-375-3p, hsa-miR-378a-3p, hsa-miR-3934-5p, hsa-miR-421, hsa-miR-423-3p,
hsa-miR-423-5p, hsa-miR-424-5p, hsa-miR-455-3p, hsa-miR-484, hsa-miR-505-3p, hsa-miR-505-5p, hsa-miR-532-3p, hsa-miR-584-5p, hsa-miR-598-3p, hsa-miR-608, hsa-miR-615-3p, hsa-miR-644a, hsa-miR-652-3p, hsa-miR-708-5p, hsa-miR-744-5p, hsa-miR-760, hsa-miR-769-3p, hsa-miR-769-5p, hsa-miR-877-3p, hsa-miR-877-5p, hsa-miR-9-3p, hsa-miR-9-5p, hsa-miR-92a-1-5p, hsa-miR-92a-3p, hsa-miR-92b-3p,
hsa-miR-93-3p, hsa-miR-93-5p, hsa-miR-935, hsa-miR-940, hsa-miR-96-5p, hsa-miR-99b-3p, hsa-miR-99b-5p
